Organism: Danio rerio
Source: Gene Ontology annotations
Aspect: molecular function
Evidence codes: IBA biological aspect of ancestor

Genes annotated directly (1):
- bglapl (bone gamma-carboxyglutamate (gla) protein, like): enables, IBA

GO term: structural constituent of bone
The action of a molecule that contributes to the structural integrity of bone.
Identifier: GO:0008147
Parent terms: is a structural molecule activity
